centromeric
Homo sapiens, Harmonizome dataset GeneRIF Biological Term Annotations

Set type: biological term
Association: gene-biological term associations from literature-supported statements describing functions of genes
Measurement: association by literature curation

Genes (49):
ASL, ATM, AURKB, AURKC, BACH2, BCL2L14, BLM, BMI1, BUB1, CBX5, CDCA5, CDKN1B, CENPA, CENPB, CENPC, CENPF, CENPH, CENPN, CENPT, CENPW, CHD1, CREBL2, DAXX, DNMT3B, DUSP16,
DYSF, ERCC6L, GTF2IRD2, H3C1, HASPIN, HJURP, INCENP, KDM2A, KIR3DL1, LRP6, MIS18BP1, MTHFR, NAA50, NEK2, NSD1, PHB2, RB1, SGO1, SHFM2, SSRP1, TERF1, TIGD3, VAMP7, ZBTB24
